# MG(0:0/22:0/0:0)

Organism: Homo sapiens
Source: Harmonizome dataset HMDB Metabolites of Enzymes
Set type: metabolite
Association: protein-metabolite associations by manual literature curation
Measurement: association by literature curation

Genes (8):
ACP6 AGK ENPP6 LIPE MGLL MOGAT1 MOGAT2 MOGAT3

Link: http://www.hmdb.ca/metabolites/HMDB11551
